# Glc3Man9GlcNAc2 oligosaccharide glucosidase activity

Organism: Schizosaccharomyces pombe
Source: Gene Ontology annotations
Aspect: molecular function
Evidence codes: IBA biological aspect of ancestor; IEA electronic annotation; IMP mutant phenotype

Catalysis of the exohydrolysis of the non-reducing terminal glucose residue in the mannosyl-oligosaccharide Glc(3)Man(9)GlcNAc(2).

Genes annotated directly (1):
- gls1 (glucosidase I Gls1): enables, IMP (part of dolichol-linked oligosaccharide biosynthetic process) PMID:30389790; IEA; IBA

Identifier: GO:0004573
Synonyms: mannosyl-oligosaccharide glucosidase (processing A-glucosidase I) activity; trimming glucosidase I
Parent terms: is a alpha-glucosidase activity
